# LSD1

Organism: Homo sapiens
Source: miEAA, NPInter mature

microRNAs (2):
hsa-miR-500a-3p, hsa-miR-23b-3p
